# Sacral Agenesis

Organism: Homo sapiens
Source: Harmonizome dataset DisGeNET Gene-Disease Associations
Set type: disease
Association: gene-disease associations curated from genetic association studies
Measurement: genetic association by data aggregation from genome-wide association and other genetic association studies

Genes (15):
- CCL2 (C-C motif chemokine ligand 2)
- FANCB (FA complementation group B)
- FUZ (fuzzy planar cell polarity protein)
- GDF6 (growth differentiation factor 6)
- HAAO (3-hydroxyanthranilate 3,4-dioxygenase)
- MNX1 (motor neuron and pancreas homeobox 1)
- PCSK5 (proprotein convertase subtilisin/kexin type 5)
- PTH1R (parathyroid hormone 1 receptor)
- RYR1 (ryanodine receptor 1)
- SHH (sonic hedgehog signaling molecule)
- TBX1 (T-box transcription factor 1)
- TBXT (T-box transcription factor T)
- VANGL1 (VANGL planar cell polarity protein 1)
- VANGL2 (VANGL planar cell polarity protein 2)
- ZIC3 (Zic family zinc finger 3)

Link: https://www.disgenet.org/browser/0/1/0/C0344490
